# GO0019901 protein kinase binding

Organism: Mus musculus
Source: miEAA, miRWalk GO mature

microRNAs (74):
mmu-let-7b-5p, mmu-miR-101a-3p, mmu-miR-103-3p, mmu-miR-106a-5p, mmu-miR-106b-5p, mmu-mir-10a, mmu-miR-10a-5p, mmu-miR-122-5p, mmu-miR-124-3p, mmu-miR-125b-5p, mmu-miR-126a-3p, mmu-mir-132, mmu-miR-132-3p, mmu-miR-133a-3p, mmu-miR-134-5p, mmu-miR-136-5p, mmu-miR-139-5p, mmu-miR-140-5p, mmu-miR-143-3p, mmu-miR-145a-5p, mmu-miR-146a-5p, mmu-miR-149-5p, mmu-miR-155-5p, mmu-miR-15a-5p, mmu-miR-16-5p,
mmu-miR-17-5p, mmu-miR-181a-5p, mmu-miR-181b-5p, mmu-miR-183-5p, mmu-miR-18a-5p, mmu-miR-195a-5p, mmu-miR-199a-3p, mmu-miR-19b-3p, mmu-miR-1a-3p, mmu-miR-200a-3p, mmu-miR-205-5p, mmu-miR-206-3p, mmu-miR-20a-5p, mmu-miR-210-3p, mmu-miR-214-3p, mmu-miR-216a-5p, mmu-miR-217-5p, mmu-miR-21a-5p, mmu-miR-223-3p, mmu-miR-23b-3p, mmu-miR-24-3p, mmu-miR-26a-5p, mmu-miR-27b-3p, mmu-miR-297a-5p, mmu-mir-29a,
mmu-miR-29a-3p, mmu-miR-29b-3p, mmu-miR-301b-3p, mmu-miR-30a-5p, mmu-miR-30e-5p, mmu-miR-31-5p, mmu-miR-324-3p, mmu-miR-340-5p, mmu-miR-34a-5p, mmu-miR-34b-5p, mmu-miR-362-5p, mmu-miR-375-3p, mmu-miR-425-5p, mmu-miR-449a-5p, mmu-miR-451a, mmu-miR-486a-5p, mmu-miR-503-5p, mmu-miR-541-5p, mmu-miR-709, mmu-miR-758-3p, mmu-miR-7b-5p, mmu-miR-9-5p, mmu-miR-93-5p, mmu-mir-98
